Gene list: Decreased Trabecular Bone Mass MP:0010873
Species: Mus musculus
Database: Enrichr library MGI Mammalian Phenotype Level 4 2024
Set type: genes associated with a phenotype
Resource: http://www.informatics.jax.org/

Genes (19):
Cd40, Cd40lg, Cnot3, Cthrc1, Il10, Itgb2, Lrp5, Mcph1, Mgp, Nfix, Nlrp3, P3h1, Pkd1, Spry2, Tle4, Tmem178, Tnfrsf11b, Tnni2, Zbtb40
